Tapbpl
Mus musculus, miEAA, miRTarBase mature

microRNAs (6):
mmu-miR-3097-3p, mmu-miR-717, mmu-miR-3473d, mmu-miR-674-5p, mmu-miR-466g, mmu-miR-509-5p
